Organism: Escherichia coli K-12
Source: Gene Ontology annotations
Aspect: biological process
Evidence codes: IEP expression pattern

Genes annotated directly (1):
- cydH (cytochrome bd-I accessory subunit CydH): acts upstream of or within, IEP PMID:19734316

GO term: cellular response to hypoxia
Any process that results in a change in state or activity of a cell (in terms of movement, secretion, enzyme production, gene expression, etc.) as a result of a stimulus indicating lowered oxygen tension. Hypoxia, defined as a decline in O2 levels below normoxic levels of 20.8 - 20.95%, results in metabolic adaptation at both the cellular and organismal level.
Identifier: GO:0071456
Synonyms: cellular response to hypoxic stress; cellular response to lowered oxygen tension
Parent terms: is a response to hypoxia; is a cellular response to stress; is a cellular response to decreased oxygen levels
